Organism: Homo sapiens
Source: miEAA, HMDD precursor

microRNAs (7):
- hsa-let-7a-5p
- hsa-mir-132
- hsa-mir-146a
- hsa-mir-155
- hsa-mir-18a
- hsa-mir-4286
- hsa-mir-575

microRNA set: Pregnancy Complications [unspecific]
